Gene list: regulation of transcription by glucose (GO:0046015)
Species: Drosophila melanogaster
Database: FlyEnrichr library GO Biological Process GeneRIF
Set type: genes linked to the term through PubMed papers that mention both

Genes (10):
- cbt (cabut)
- CCHa2 (CCHamide-2)
- CCHa2-R (CCHamide-2 receptor)
- CkIalpha (Casein kinase Ialpha)
- foxo (forkhead box, sub-group O)
- Hnf4 (Hepatocyte nuclear factor 4)
- Lip4 (Lipase 4)
- pnt (pointed)
- Sik3 (Salt-inducible kinase 3)
- Sirt1 (Sirtuin 1)
